# mmu-miR-677-5p

Organism: Mus musculus
Source: DIANA-TarBase v9

Targets supported by HITS-CLIP (1932):
0610030E20Rik, 1110002E22Rik, 2310022A10Rik, 2510009E07Rik, 2610008E11Rik, 4930453N24Rik, 5031439G07Rik, 6430548M08Rik, 9330159F19Rik, 9530068E07Rik, 9930111J21Rik1, A130010J15Rik, Aamp, Aars1, Abcb7, Abcc1, Abhd17b, Abhd18, Abhd5, Abl2, Acaca, Acacb, Acadl, Acads, Acadsb,
Acbd4, Acer3, Aco2, Acox1, Acp6, Acsl1, Acsl3, Acsl4, Acss2, Actn2, Actn3, Actn4, Actr1b, Acvr2a, Adam10, Adam17, Adamts2, Adamts5, Adamts6, Adcy7, Adcy9, Add1, Adgre5, Adgrl2, Adi1,
Adipor1, Adnp, Ado, Aebp1, Aebp2, Afdn, Aff1, Aff4, Afg3l1, Agfg1, Agfg2, Agl, Ago1, Ago2, Ago3, Agps, Agtr1a, Ahctf1, Ahcyl2, Ahnak, Ahsa2, Aimp1, AK157302, Ak3, Akap10,
Akap13, Akap6, Akap9, Akt1, Akt3, Alad, Aldh1l2, Aldoa, Alg10, Alkbh1, Alkbh5, Amacr, Ambra1, Ammecr1l, Anapc1, Anapc4, Angel2, Ank, Ank2, Ankhd1, Ankrd11, Ankrd12, Ankrd13c, Ankrd17, Ankrd40,
Ankrd50, Ankrd52, Anln, Ano6, Antxr1, Antxr2, Anxa1, Anxa2, Anxa6, Ap1b1, Ap1g1, Ap1m1, Ap1s2, Ap2b1, Ap3b1, Ap4e1, Ap5m1, Apc, Api5, Aplp1, App, Appbp2, Aprt, Aqp5, Arcn1,
Arfgap1, Arfgef1, Arfgef2, Arglu1, Arhgap17, Arhgap21, Arhgap26, Arhgap5, Arhgef12, Arhgef5, Arhgef7, Arid1a, Arid2, Arid3b, Arl11, Arl2, Arl8b, Armc8, Arnt, Arpc2, Arpc5, Arpc5l, Arpp19, Asap1, Asb1,
Ascc3, Ash1l, Asxl1, Asxl2, Ate1, Atf1, Atf7ip, Atn1, Atosa, Atp13a3, Atp2a1, Atp2a2, Atp2b1, Atp5f1a, Atp6ap1, Atp6v0a2, Atp6v1a, Atrx, Atxn1, Atxn10, Atxn2, Atxn2l, Atxn7, Atxn7l3, AU040320,
Axin1, Azin1, B4galnt1, Bach1, Bag4, Bag5, Bap1, Baz1b, Baz2a, Baz2b, BC005537, BC005561, Bcl2l1, Bcl2l11, Bcl2l13, Bcl6, Bclaf1, Bcor, Bcr, Bdh1, Bdp1, Becn1, Bet1, Bgn, Bhlhe40,
Bicra, Birc3, Birc6, Bivm, Bltp1, Bltp3b, Blzf1, Bmper, Bmpr2, Bnip3l, Bod1l, Bptf, Brd3, Brd4, Brd8, Bri3bp, Brox, Bscl2, Bsg, Btg1, Bysl, Bzw1, Bzw2, C1galt1, Cacna1s,
Cacna2d1, Calcoco1, Calm1, Calu, Camk2d, Camsap1, Camsap2, Camta2, Cand1, Cand2, Cap1, Cap2, Capg, Capn1, Carm1, Casp7, Cast, Casz1, Cav1, Cbfa2t3, Cblb, Cbx4, Cbx5, Cc2d1b, Ccar1,
Ccdc141, Ccdc186, Ccdc25, Ccdc50, Ccdc6, Ccdc71l, Ccdc80, Ccdc88a, Ccdc93, Ccn1, Ccna2, Ccnd1, Ccne2, Ccnt2, Ccser2, Cct3, Cct6a, Cct7, Cct8, Cd14, Cd164, Cd248, Cd320, Cd81, Cdc25a,
Cdc27, Cdc42, Cdc42bpa, Cdip1, Cdk12, Cdk19, Cdk6, Cdon, Cdv3, Cebpa, Celf2, Cemip2, Cenpe, Cep135, Cep162, Cep170, Cep250, Cep290, Cep295nl, Cep85, Cerk, Cers6, Cfap20, Cfl2, Cggbp1,
Cgnl1, Chchd4, Chd1, Chd2, Chd4, Chd6, Chd7, Chd8, Chd9, Chfr, Chic2, Chmp4b, Chmp5, Chrng, Ciao2b, Cit, Ckap4, Ckap5, Clasp2, Clcn5, Cldn1, Clec2d, Clic4, Clip1, Cln3,
Cln5, Clptm1l, Clpx, Cltc, Clybl, Cmip, Cmya5, Cnbp, Cnksr3, Cnot1, Cnpy2, Cntrl, Coa5, Col12a1, Col1a1, Col4a1, Col4a2, Col5a2, Col5a3, Col6a2, Col6a3, Colec12, Colgalt1, Commd1, Copa,
Copb1, Copb2, Copg1, Copg2, Cops2, Cops5, Cops6, Coq4, Coq8a, Coro1b, Coro7, Cox5a, Cox7a2l, Cpd, Cpe, Cpeb2, Cpeb4, Cpne1, Cpne3, Cpq, Cpsf1, Cpsf2, Cpsf3, Cramp1, Creb1,
Crim1, Crip2, Cript, Cryzl1, Cs, Csde1, Cse1l, Csf1r, Csgalnact1, Csnk1g2, Csnk1g3, Csnk2a1, Csnk2b, Cst3, Ctbp2, Ctdp1, Ctdspl2, Ctnna1, Ctnnal1, Ctnnb1, Ctnnd1, Ctr9, Ctss, Cul1, Cul3,
Cwf19l2, Cx3cr1, Cyb5b, Cyfip1, Cyp20a1, Cyth4, Daam1, Dab2, Dag1, Dagla, Dapk1, Dbt, Dcaf12, Dcaf13, Dcaf8, Dcbld2, Dclk1, Dctn1, Dctn2, Dctn3, Dctn4, Dcun1d3, Ddi2, Ddr2, Ddx27,
Ddx3x, Ddx5, Ddx55, Dek, Dennd4a, Dennd5a, Dennd5b, Denr, Deptor, Dffa, Dgcr8, Dglucy, Dhcr24, Dhdh, Dhx32, Dhx36, Dhx57, Dhx58, Dhx9, Dip2c, Dipk2a, Dld, Dlg1, Dlg4, Dmxl1,
Dna2, Dnaaf9, Dnajb12, Dnajc14, Dnajc21, Dnajc3, Dnal1, Dnmt1, Dnmt3a, Dock4, Dock7, Dock8, Dok1, Dph6, Dpysl2, Dram1, Dram2, Drp2, Dse, Dsp, Dst, Dstn, Dtna, Dtx4, Dusp22,
Dusp4, Dusp6, Dync1h1, Dynlt3, Dyrk1a, Dyrk3, E2f5, Ech1, Ecm1, Ecpas, Edem3, Eea1, Eef2, Eef2k, Egln1, Egr3, Ehd1, Eid1, Eif2b5, Eif3c, Eif4a2, Eif4g1, Eif4g2, Eif4h, Elavl1,
Elf2, Elf4, Elk4, Elovl1, Elp1, Emc8, Emg1, Enc1, Endod1, Eno3, Entpd5, Eogt, Ep300, Ep400, Epas1, Epb41l2, Epdr1, Epg5, Epm2aip1, Eprs1, Eps15, Erbin, Ergic1, Ergic2, Esd,
Esrrb, Etfa, Etfb, Etnk1, Ets1, Ets2, Exo5, Exoc2, Exoc4, Exoc6b, Ext1, Eya1, Ezr, Fads1, Fads2, Fads3, Faf2, Fam114a1, Fam117b, Fam120a, Fam120c, Fam168b, Fam171a1, Fam193a, Fam222b,
Fam32a, Fam3c, Fam76b, Fam91a1, Far1, Farsa, Fasn, Fastkd5, Fat1, Fat3, Fbn1, Fbrs, Fbxl17, Fbxl19, Fbxl22, Fbxo28, Fbxo31, Fbxo33, Fbxo40, Fbxo8, Fbxw2, Fcsk, Fech, Fem1b, Fem1c,
Fgfrl1, Fhip2a, Filip1l, Fitm2, Fkbp10, Fkbp3, Flna, Flnb, Flnc, Flot2, Fmn1, Fmr1, Fndc1, Fndc3a, Fnip1, Foxj3, Foxk2, Foxn3, Foxp1, Foxp2, Frmd4a, Frmd4b, Frmd6, Frs2, Fry,
Fstl1, Fubp1, Fundc1, Fus, Fxr2, Fyb1, Fyco1, Fzd5, G2e3, G3bp1, G3bp2, Gaa, Gabarapl1, Gabpa, Galnt1, Galnt7, Ganab, Gapvd1, Gars1, Gata6, Gatad2b, Gatd3a, Gbf1, Gcdh, Gcsh,
Gde1, Gdf15, Gdi1, Gfm2, Gga3, Ggcx, Gid4, Gja1, Gjc1, Glce, Glg1, Glo1, Gls, Glt8d1, Glud1, Glul, Gm17087, Gm45234, Gm45808, Gm49320, Gm49378, Gm49394, Gm49510, Gna13, Gnai2,
Gnao1, Gnb1, Gnb2, Gnl3l, Golga3, Golga4, Golgb1, Golm1, Golph3, Gpatch2, Gpc1, Gpd1l, Gpd2, Gphn, Gpr107, Gpr137, Gpt2, Gramd1b, Gramd4, Gse1, Gsk3b, Gspt1, Gsta4, Gstt2, Gtf2h1,
Gtf2i, Gtf3c2, Gtf3c4, Gtpbp2, Gtpbp8, Gys1, Gzf1, H1f1, Hacd3, Hadh, Hapstr1, Hars1, Has2, Hbp1, Hcfc1, Hcfc2, Hdac3, Hdlbp, Heatr5b, Hectd1, Hectd4, Heg1, Hells, Herc1, Hexa,
Hic2, Hif1a, Hif1an, Hip1, Hipk1, Hipk2, Hira, Hivep1, Hivep2, Hk1, Hmbox1, Hmg20a, Hmga2, Hmgn1, Hmgn3, Hnrnpd, Hnrnpk, Hnrnpm, Hnrnpu, Hnrnpul1, Homez, Hoxc8, Hoxc9, Hp1bp3, Hs6st1,
Hsbp1, Hsd17b12, Hsdl1, Hsf2, Hspa12b, Hspa4, Hspa4l, Hspa9, Hspd1, Htt, Huwe1, Hycc1, Id1, Ide, Idh3a, Idh3b, Iffo2, Ifi27l2a, Ifitm10, Ift20, Igf1r, Igf2r, Igfbp7, Ikbip, Ikzf1,
Il10, Il10ra, Il13ra1, Il6ra, Il6st, Immt, Impa1, Impact, Inafm2, Inhbb, Ino80d, Inpp4b, Inpp5a, Inpp5d, Insig2, Insr, Ints6, Ints7, Ints8, Ints9, Ipmk, Ipo11, Ipo5, Ipo8, Ipo9,
Iqgap1, Irak4, Ireb2, Irs2, Isg20l2, Itfg1, Itga7, Itgav, Itgb1, Itgb1bp2, Itgb2, Itprid2, Itpripl2, Itsn2, Ivns1abp, Iws1, Jade2, Jade3, Jam2, Jarid2, Jmjd1c, Jph2, Kank2, Kansl1l, Kars1,
Kat6a, Kat6b, Kat7, Kbtbd7, Kcnb1, Kcnk3, Kctd10, Kctd3, Kctd9, Kdm3a, Kdm4a, Kdm5b, Kdm5c, Kdm6a, Kdm7a, Khdrbs1, Khsrp, Kidins220, Kif1b, Kif1c, Kif21b, Kif3a, Kif3b, Kif5b, Kifap3,
Kirrel1, Klc1, Klf3, Klf6, Klf9, Klhl31, Klhl40, Klhl41, Kmt2a, Kmt2c, Kmt2d, Kmt2e, Kmt5a, Kmt5b, Knl1, Kpna1, Kpna3, Kpna4, Kpnb1, Krtcap2, Ktn1, Kyat3, Lamb1, Lamp1, Lap3,
Larp1, Larp4, Larp4b, Lcor, Lcorl, Lcp1, Ldlr, Leng8, Leo1, Lfng, Lifr, Lima1, Limd1, Lipt2, Lmbrd2, Lmna, Lmnb1, Lmod2, Lmtk2, Lnpep, Lpar4, Lpcat3, Lpin1, Lpin2, Lpl,
Lpp, Lrba, Lrch1, Lrig3, Lrp1, Lrp12, Lrp4, Lrp6, Lrpprc, Lrrc41, Lrrc59, Lrrcc1, Lsm11, Lsp1, Luzp1, Lyst, Macf1, Maea, Maf, Maf1, Magi3, Malsu1, Maml1, Maml3, Man1a2,
Man1c1, Man2a1, Map1a, Map1lc3a, Map2k4, Map2k7, Map3k11, Map3k2, Map3k7, Map4, Map4k4, Mapk1, Mapk6, Mapk8, Mapk8ip3, Mapre1, Mapt, Marchf6, Marchf8, Marf1, Marveld1, Mat2a, Mat2b, Matn2, Matr3,
Max, Maz, Mbd1, Mbd5, Mbd6, Mbnl1, Mbnl2, Mbtps2, Mcl1, Mdn1, Med1, Med13, Med14, Med20, Mef2a, Mef2c, Mef2d, Megf10, Megf8, Memo1, Metrnl, Mettl22, Mex3b, Mex3c, Mfap3l,
Mfap5, Mff, Mfsd2a, Mga, Mgat4b, Mia3, Mib1, Micos10, Midn, Mier1, Mindy2, Mink1, Mis18bp1, Mitf, Mki67, Mllt1, Mmp15, Mnt, Mob4, Mocs1, Mon2, Morc3, Mpc1, Mpeg1, Mphosph10,
Mpp1, Mprip, Mpst, Mpv17, Mrfap1, Mrpl1, Mrpl32, Mrtfa, Mrtfb, Msh6, Msl1, Msrb1, Msrb2, mt-Nd2, Mta1, Mtf1, Mtf2, Mtmr10, Mtmr6, Mtus1, Mxd1, Myadm, Mybbp1a, Mybph, Mycbp2,
Mydgf, Myh1, Myh10, Myh3, Myh6, Myh7, Myh9, Myl12a, Myl12b, Myl2, Myl3, Mylip, Mylpf, Myo10, Myo18a, Myo1c, Myo1f, Myo5a, Myo9a, Myof, Myog, Myom1, Myom2, Mypn, Mysm1,
Naa12, Naa20, Naa35, Naa40, Naca, Nap1l4, Napg, Narf, Natd1, Nav1, Nav2, Naxe, Nbeal1, Nbr1, Ncaph, Nceh1, Ncf4, Nck1, Nckap1, Ncoa2, Ncoa3, Ncor1, Ncstn, Nde1, Ndrg1,
Ndrg3, Ndst2, Ndufa8, Ndufaf7, Ndufb9, Ndufs1, Ndufs7, Ndufv2, Neb, Nedd4, Nedd4l, Nek4, Nek9, Nemp1, Neo1, Nes, Neurl4, Nfat5, Nfatc3, Nfe2l1, Nfe2l2, Nfib, Nfic, Nfkbib, Nfxl1,
Nfya, Nhlrc2, Nid1, Nin, Nipbl, Nisch, Nlk, Nol8, Nop58, Notch2, Npepps, Nploc4, Nptn, Nr2c2, Nrap, Nras, Nrdc, Nrf1, Nrip1, Nrp2, Nsd1, Nsd2, Nsd3, Nt5c2, Nub1,
Nucks1, Nucleolin, Nudt13, Nudt4, Nup153, Ociad1, Odf2l, Ogdh, Ogfod1, Ogfr, Ogn, Ogt, Opa1, Osbp, Osbpl11, Osbpl3, Osbpl8, Osbpl9, Osmr, Ost4, Ostf1, Ostm1, Otud4, Oxct1, P3h1,
Pabpc1, Paf1, Pafah1b1, Paip2, Pak1, Pakap, Pan3, Pank3, Panx1, Paqr3, Parm1, Parp14, Parva, Patl1, Pbrm1, Pcbp4, Pcdh7, Pcdhga12, Pcdhgc3, Pcgf3, Pcm1, Pcmtd2, Pcnt, Pcnx1, Pcnx3,
Pcyox1, Pdcd10, Pdcd4, Pdcd6ip, Pdcl, Pde3b, Pde4d, Pde4dip, Pdgfc, Pdgfrb, Pdhx, Pdia3, Pdk1, Pdlim7, Pdp2, Pdpr, Pds5a, Peak1, Peli1, Per1, Per3, Perp, Pex11a, Pex2, Pfkfb1,
Pfpl, Pgap2, Pggt1b, Pgm2l1, Pgrmc2, Phc2, Phf12, Phf20, Phf21a, Phka2, Phkb, Phldb2, Phlpp1, Pi4k2a, Pias2, Picalm, Pigc, Pigm, Pigs, Pik3ap1, Pik3c2a, Pik3cb, Pik3r1, Pik3r3, Pim1,
Pink1, Pip4k2b, Pip4p2, Pitpna, Pitpnm2, Pitx2, Pja2, Pkn1, Pkn2, Pkp2, Pkp4, Pla2g15, Plaa, Plat, Plbd2, Plcb3, Plcl2, Plec, Plekha3, Plekhf1, Plekhh1, Plekhm3, Plekho1, Plod2, Plxdc1,
Plxdc2, Plxnb1, Plxnd1, Pmp22, Pogz, Pold3, Pole, Polq, Polr1b, Polr2b, Pom121, Pon2, Popdc1, Postn, Pot1a, Ppargc1b, Ppfibp1, Ppig, Ppm1k, Ppp1ca, Ppp1cb, Ppp1r15b, Ppp1r3a, Ppp1r9b, Ppp2ca,
Ppp2r1a, Ppp2r2a, Ppp3r1, Ppp4r1, Ppp4r3b, Ppp6r3, Preb, Prep, Prickle3, Prkaa1, Prkaca, Prkacb, Prkag3, Prkar2a, Prkca, Prkcb, Prkce, Prox1, Prpf38b, Prrc2c, Prss23, Prtg, Prune2, Psat1, Pskh1,
Psmb2, Psmb4, Psmc1, Psmc2, Psmd1, Psmd11, Psmd13, Psmd8, Psme3, Psme4, Ptafr, Ptar1, Ptbp1, Ptcd3, Ptchd1, Pten, Ptgr3, Ptgs1, Ptgs2, Ptk2b, Ptov1, Ptpa, Ptpn1, Ptpn11, Ptpn14,
Ptpn2, Ptpra, Ptprk, Ptprs, Pum1, Pura, Purb, Pwp1, Pxdn, Pxn, Pyurf, Qki, Qrich1, Qser1, Qsox1, R3hdm1, R3hdm2, Rab10, Rab21, Rab33b, Rabgef1, Rac1, Rad17, Rad23b, Rad51c,
Rad54l2, Raf1, Rai1, Rala, Ralgapa1, Ralgapa2, Ralgapb, Ralgds, Ranbp2, Rap1b, Rap1gds1, Rap2a, Rap2b, Rap2c, Rapgef2, Rapgef5, Rars2, Rasa3, Rasal2, Rb1, Rbbp5, Rbbp6, Rbl1, Rbm18, Rbm24,
Rbm26, Rbm33, Rbms1, Rbms3, Rbmx2, Rc3h2, Rcan1, Rdh5, Rdm1, Rdx, Rel, Relch, Rer1, Resf1, Rev3l, Rfx1, Rgl2, Rgma, Rgs2, Rhobtb1, Rhoq, Rictor, Rigi, Rin1, Rin2,
Riok1, Riok3, Ripk2, Rlig1, Rlim, Rmp64, Rnaseh2a, Rnd3, Rnf11, Rnf111, Rnf114, Rnf115, Rnf123, Rnf14, Rnf149, Rnf181, Rnf185, Rnf19a, Rnf214, Rnf31, Rnf6, Rngtt, Rock2, Rogdi, Ror1,
Rpgrip1l, Rplp0, Rprd2, Rps15, Rps19bp1, Rps6ka1, Rps6ka3, Rps6kb1, Rps9, Rptor, Rragc, Rragd, Rreb1, Rrm1, Rrn3, Rsf1, Rspry1, Rtn3, Rtn4, Rufy1, Runx1, Runx2, Rusc2, Rxrb, Ryk,
Ryr2, Ryr3, Sacs, Samm50, Sap30bp, Sash1, Satb2, Sav1, Sbf1, Sbf2, Sbk1, Scaf11, Scaf4, Scaf8, Scamp1, Scarb1, Scn5a, Sdc2, Sdc3, Sdcbp, Sec16a, Sec24a, Sec24c, Sec63, Secisbp2l,
Seh1l, Sel1l, Selenbp1, Selenof, Selenoi, Sema5a, Sema6a, Sema7a, Senp5, Senp6, Sephs1, Septin11, Septin2, Septin5, Septin7, Sertad2, Set, Setdb1, Setx, Sf1, Sf3b1, Sfmbt1, Sfpq, Sfxn1, Sfxn3,
Sgk3, Sgms1, Sgpp1, Sh3bgrl, Sh3bp2, Sh3kbp1, Sh3pxd2b, Shc1, Shisa4, Shprh, Sidt2, Sigmar1, Sik1, Sik3, Sipa1l2, Siral2, Sirt2, Six4, Ska2, Ski, Skp2, Slc12a6, Slc16a1, Slc16a2, Slc19a2,
Slc1a4, Slc1a5, Slc23a2, Slc25a16, Slc25a20, Slc25a3, Slc25a36, Slc25a37, Slc25a39, Slc25a46, Slc26a2, Slc2a1, Slc30a9, Slc33a1, Slc35d1, Slc36a4, Slc37a2, Slc37a3, Slc38a1, Slc38a2, Slc39a10, Slc39a13, Slc39a9, Slc43a2, Slc44a1,
Slc4a2, Slc6a6, Slc6a8, Slc9a8, Slc9a9, Slf1, Slf2, Slfn1, Slfn5, Slk, Smap1, Smarca2, Smarca4, Smarca5, Smarcad1, Smarcc1, Smc1a, Smc2, Smc4, Smg1, Smg6, Smg7, Smu1, Smurf2, Snai1,
Snai2, Snap29, Snapc5, Sncaip, Sncg, Snn, Snrnp200, Sntb2, Snx19, Snx2, Snx25, Snx29, Snx5, Snx6, Soat1, Socs4, Socs5, Socs6, Son, Sorbs1, Sorbs2, Sos2, Sox4, Sp1, Sp3,
Spag9, Spast, Spata2, Spata6, Spen, Spg11, Spock2, Spp1, Spred1, Spry1, Spryd7, Sptan1, Sptbn1, Sptlc2, Sqle, Srcap, Srebf1, Srebf2, Srek1, Srgap2, Srm, Srpk2, Srpra, Srpx2, Srrm2,
Srsf1, Srsf6, Ssb, Ssbp2, Ssh1, Ssh2, Ssr2, St13, St18, St3gal1, St6galnac4, St8sia4, Stag1, Stag2, Stam, Stam2, Stbd1, Stim2, Stimate, Stk25, Stk35, Stk39, Stk40, Stmn2, Strip2,
Strn, Strn3, Strn4, Stt3a, Stt3b, Stxbp3, Styxl2, Suds3, Sulf1, Sun1, Supt16, Susd6, Suz12, Sympk, Syncrip, Syne1, Syne3, Synj1, Synj2, Synpo2l, Sypl1, Taf1, Taf5, Taf6, Taf6l,
Tanc2, Taok1, Tasor, Tasor2, Tatdn2, Tax1bp1, Tbc1d1, Tbc1d2, Tbc1d20, Tbc1d31, Tbc1d9b, Tbcel, Tbl1xr1, Tbl2, Tbx15, Tcaf1, Tcerg1, Tcf4, Tcirg1, Tcp11l1, Tdrd7, Tead1, Tec, Tef, Tent4b,
Tes, Tet3, Tgfbr1, Thbs1, Them4, Thoc2, Tia1, Tiam2, Timm17a, Timp1, Tjp1, Tlk1, Tlk2, Tln1, Tln2, Tlr7, Tm2d2, Tm9sf1, Tm9sf3, Tmbim6, Tmcc1, Tmeff1, Tmem101, Tmem106b, Tmem128,
Tmem131l, Tmem150a, Tmem168, Tmem245, Tmem268, Tmem33, Tmem64, Tmem65, Tmem87a, Tmod1, Tmpo, Tnf, Tnfrsf22, Tnks, Tnks2, Tnni3k, Tnnt3, Tnpo1, Tnpo2, Tnrc6a, Tnrc6b, Tnrc6c, Tns1, Tns2, Tob1,
Tob2, Top2a, Top2b, Tor1a, Tor1b, Tox4, Tpm1, Tpm2, Tpm4, Tpp2, Tpr, Tra2a, Trak2, Trappc11, Trappc14, Trappc6b, Trib2, Trim24, Trim25, Trim28, Trim35, Trim44, Trim55, Trio, Trip11,
Trip12, Trmt10c, Trmt1l, Trp53, Trp53inp1, Trp53inp2, Trpc4ap, Trpm7, Trrap, Tspan14, Tspan8, Ttc39b, Ttc7b, Ttc9c, Ttl, Ttll7, Ttn, Tubgcp4, Tvp23b, Twsg1, Txlnb, Txnrd1, Uba6, Ubap2l, Ube2a,
Ube2e2, Ube2h, Ube2j1, Ube2v2, Ube3b, Ube3c, Ube4a, Ube4b, Ubn1, Ubn2, Ubqln1, Ubr1, Ubr2, Ubr3, Ubr4, Ubr5, Ubxn4, Ufl1, Ugcg, Ugdh, Ugp2, Uhrf2, Uimc1, Unkl, Upf1,
Upf2, Uqcrc1, Uqcrc2, Uqcrh, Uso1, Usp15, Usp19, Usp22, Usp24, Usp25, Usp31, Usp33, Usp34, Usp4, Usp47, Usp54, Usp9x, Uspl1, Utp11, Utp14b, Utrn, Vapa, Vasp, Vav2, Vcl,
Vcp, Vcpip1, Vegfa, Vezf1, Vgll3, Vim, Vkorc1l1, Vldlr, Vps13b, Vps13c, Vps29, Vps37a, Vps39, Wac, Wapl, Wasf2, Washc4, Wdfy3, Wdr11, Wdr33, Wdr7, Wdr91, Wee1, Wls, Wrnip1,
Wsb2, Wtap, Wwtr1, Xdh, Xiap, Xirp1, Xpo1, Xpo4, Xpo5, Xpr1, Xrcc5, Yaf2, Yes1, Yipf4, Yipf5, Yme1l1, Ypel3, Ythdc1, Ythdf3, Ywhab, Ywhae, Ywhaq, Ywhaz, Zbed3, Zbed6,
Zbtb10, Zbtb20, Zbtb33, Zbtb34, Zbtb35, Zbtb38, Zbtb39, Zbtb41, Zc3h12c, Zc4h2, Zcchc14, Zcchc2, Zdhhc13, Zdhhc21, Zeb1, Zeb2, Zfhx3, Zfhx4, Zfp106, Zfp113, Zfp12, Zfp217, Zfp236, Zfp292, Zfp367,
Zfp36l2, Zfp451, Zfp462, Zfp597, Zfp607a, Zfp609, Zfp638, Zfp652, Zfp654, Zfp770, Zfp827, Zfp85, Zfp91, Zfp948, Zfr, Zfyve26, Zhx1, Zhx2, Zkscan1, Zkscan3, Zkscan8, Zmat2, Zmat3, Zmym2, Zmynd8,
Znrf2, Zswim6, Zswim8, Zup1, Zxdb, Zyx, Zzef1
